cilium movement (GO:0003341)
Drosophila melanogaster, FlyEnrichr library GO Biological Process 2018

Set type: genes annotated to a Gene Ontology biological process

Genes (30):
CCDC151, kl-2, CG3085, Dnali1, Dhc93AB, CG14995, Dnai2, Dhc1, CG13930, Tektin-A, CG10859, Dnah3, Dic61B, l(2)41Ab, CG1571, Rsph9, kl-3, Dhc16F, Ccdc39, CG13202, Dnaaf5, CG32819, Dhc62B, Dhc98D, Dhc36C,
CG15208, tilB, CG9313, Tektin-C, CG3339
